Cell type: Limbal stem cell, Limbal epithelium
Species: Homo sapiens
Database: CellMarker 2.0
Cell Ontology: CL:0000034
Papers: Differentiation of human embryonic stem cells into corneal epithelial progenitor cells under defined conditions. PloS one 2017 (PMID 28813511)
Tissue: Limbal epithelium
Condition: normal

Marker genes (3):
- ABCG2 (ATP binding cassette subfamily G member 2 (JR blood group)): experiment (PMID 28813511)
- KRT14 (keratin 14): reported as CK14; experiment (PMID 28813511)
- CKAP4 (cytoskeleton associated protein 4): experiment (PMID 28813511)
